host cell
Homo sapiens, Gene Ontology annotations

A cell within a host organism. Includes the host plasma membrane and any external encapsulating structures such as the host cell wall and cell envelope.

Identifier: GO:0043657
Parent terms: is a host cellular component
Aspect: cellular component
Evidence codes: IEA electronic annotation

Genes annotated directly: located in, IEA (8):
A0AB56JHH5, CD209, CLEC4M, DYNLT1, IFIT1, KPNA2, KPNA6, NMT2
